Gene set: FGFR2 mutant receptor activation
Species: Homo sapiens
Database: Harmonizome dataset Reactome Pathways 2024
Link: https://reactome.org/PathwayBrowser/#/R-HSA-1839126
Set type: pathway
Association: protein-pathway associations from curated pathways
Measurement: association by literature curation

Genes (33):
- FGF3 (fibroblast growth factor 3)
- FGF7 (fibroblast growth factor 7)
- POLR2A (RNA polymerase II subunit A)
- FGFR2 (fibroblast growth factor receptor 2)
- POLR2F (RNA polymerase II, I and III subunit F)
- FGF18 (fibroblast growth factor 18)
- POLR2L (RNA polymerase II, I and III subunit L)
- FGF8 (fibroblast growth factor 8)
- GTF2F1 (general transcription factor IIF subunit 1)
- FGF1 (fibroblast growth factor 1)
- POLR2C (RNA polymerase II subunit C)
- FGF5 (fibroblast growth factor 5)
- POLR2I (RNA polymerase II subunit I)
- NCBP2 (nuclear cap binding protein subunit 2)
- FGF2 (fibroblast growth factor 2)
- FGF16 (fibroblast growth factor 16)
- FGF23 (fibroblast growth factor 23)
- POLR2H (RNA polymerase II, I and III subunit H)
- POLR2J (RNA polymerase II subunit J)
- FGF6 (fibroblast growth factor 6)
- FGF10 (fibroblast growth factor 10)
- POLR2G (RNA polymerase II subunit G)
- NCBP1 (nuclear cap binding protein subunit 1)
- POLR2E (RNA polymerase II, I and III subunit E)
- POLR2B (RNA polymerase II subunit B)
- FGF22 (fibroblast growth factor 22)
- POLR2D (RNA polymerase II subunit D)
- FGF20 (fibroblast growth factor 20)
- FGF9 (fibroblast growth factor 9)
- POLR2K (RNA polymerase II, I and III subunit K)
- FGF4 (fibroblast growth factor 4)
- FGF17 (fibroblast growth factor 17)
- GTF2F2 (general transcription factor IIF subunit 2)
